Demyelination
Homo sapiens, Harmonizome dataset DisGeNET Gene-Phenotype Associations

Link: https://www.disgenet.org/browser/0/1/0/C0011304
Set type: phenotype
Association: gene-phenotype associations curated from genetic association studies
Measurement: genetic association by data aggregation from genome-wide association and other genetic association studies

Genes (9):
IGF1 MAT1A MBP MOG PMP22 PRRX1 QKI SIRT1 TP53
